TAP2 (Homo sapiens): relations recorded in curated interaction databases

TAP2 interacts with AMFR (BioGRID) [PMID 35961308]; APEX1 (BioGRID) [PMID 28986522]; APP (BioGRID) [PMID 21832049]; ATL3 (IntAct/BioGRID) [PMID 26496610]; ATP1A1 (BioGRID) [PMID 35961308]; ATP2A2 (BioGRID) [PMID 35961308]; B2M (BioGRID) [PMID 8805302]; B3GNT3 (BioGRID) [PMID 33961781]; C3orf52 (BioGRID) [PMID 33961781]; CALR (HPRD) [PMID 10508608, 17055437]; CANX (BioGRID) [PMID 35271311]; CCDC107 (BioGRID) [PMID 33961781]; CD3D (BioGRID) [PMID 33961781]; CFTR (IntAct/BioGRID) [PMID 26618866]; CHRNA1 (BioGRID) [PMID 33961781]; CHRNA7 (BioGRID) [PMID 33961781]; CKAP5 (IntAct/BioGRID) [PMID 26496610]; CMTM5 (BioGRID) [PMID 33961781]; CYP19A1 (BioGRID) [PMID 33961781]; DDX39A (BioGRID) [PMID 32393512]; DNAJB11 (BioGRID) [PMID 35961308]; DNAJB12 (BioGRID) [PMID 35961308]; EDAR (BioGRID) [PMID 33961781]; EFNA5 (BioGRID) [PMID 33961781]; ERLIN1 (BioGRID) [PMID 35961308].
TAP2 interacts with ERLIN2 (BioGRID) [PMID 35961308]; FAF2 (BioGRID) [PMID 35961308]; FGD1 (IntAct/BioGRID) [PMID 26496610]; FMNL1 (BioGRID) [PMID 23182705]; GPR12 (BioGRID) [PMID 33961781]; GPR182 (BioGRID) [PMID 33961781]; GRIN2A (BioGRID) [PMID 33961781]; HLA-A (BioGRID/HPRD) [PMID 8805302, 10508608, 17055437, 36136978]; HLA-B (BioGRID/HPRD) [PMID 10508608, 33961781]; HLA-C (BioGRID) [PMID 9551969]; HLA-E (DIP/BioGRID/HPRD) [PMID 9103419, 9427624]; HLA-G (BioGRID) [PMID 9103419]; HNRNPH1 (BioGRID) [PMID 26760575]; HTR3A (IntAct/BioGRID) [PMID 28514442, 33961781]; KCNA2 (BioGRID) [PMID 33961781]; KCNMB3 (BioGRID) [PMID 33961781]; KLRB1 (BioGRID) [PMID 33961781]; KLRD1 (BioGRID) [PMID 33961781]; LRCH1 (BioGRID) [PMID 33961781]; LRRC55 (BioGRID) [PMID 33961781]; MARCHF4 (BioGRID) [PMID 33961781]; MASTL (IntAct/BioGRID) [PMID 26496610]; MFSD4A (BioGRID) [PMID 33961781]; NKAIN1 (BioGRID) [PMID 33961781]; P2RY6 (IntAct/BioGRID) [PMID 30833792].
TAP2 interacts with PDIA2 (HPRD) [PMID 17055437]; PDIA3 (HPRD) [PMID 10508608, 17055437]; PIGH (BioGRID) [PMID 33961781]; PLEKHA4 (BioGRID) [PMID 31091453]; PRKN (BioGRID) [PMID 35256949]; PSMB5 (HPRD) [PMID 15488952]; PSMB8 (IntAct/BioGRID/HPRD) [PMID 15488952]; PSMB9 (IntAct) [PMID 15488952]; PSMG3 (IntAct/BioGRID) [PMID 21988832]; PTCH2 (BioGRID) [PMID 33961781]; PTCHD3 (BioGRID) [PMID 33961781]; RAD51D (IntAct/BioGRID) [PMID 34591612]; RAMP2 (BioGRID) [PMID 33961781]; RBM18 (IntAct/BioGRID) [PMID 21988832]; RIGI (BioGRID) [PMID 32513696]; RNF185 (BioGRID) [PMID 33961781, 35961308]; RNF4 (BioGRID) [PMID 29180619]; RNF5 (BioGRID) [PMID 35961308]; RXFP1 (BioGRID) [PMID 33961781]; SCAP (BioGRID) [PMID 33961781]; SCNN1D (IntAct/BioGRID) [PMID 28514442, 33961781]; SLC17A2 (IntAct/BioGRID) [PMID 28514442, 33961781]; SLC22A2 (BioGRID) [PMID 33961781]; SLC30A2 (BioGRID) [PMID 33961781]; TAP1 (IntAct/DIP/BioGRID/HPRD) [PMID 9103419, 10508608, 11381133, 12213826, 16828748, 17055437 and 8 more].
TAP2 interacts with TAPBP (IntAct/BioGRID/HPRD) [PMID 10508608, 12213826, 17055437, 19201886]; TCIRG1 (BioGRID) [PMID 33961781]; TCTN2 (IntAct/BioGRID) [PMID 26638075]; TCTN3 (IntAct/BioGRID) [PMID 26638075]; TGOLN2 (BioGRID) [PMID 35696571]; TMCO3 (IntAct/BioGRID) [PMID 28514442, 33961781]; TMEM25 (BioGRID) [PMID 33961781]; TMUB1 (BioGRID) [PMID 35961308]; TRIM67 (BioGRID) [PMID 36215168]; TYROBP (BioGRID) [PMID 33961781]; UBAC2 (BioGRID) [PMID 35961308]; UNC93B1 (IntAct/BioGRID) [PMID 30833792]; VAPB (BioGRID) [PMID 33961781]; VCP (BioGRID) [PMID 35961308]; YTHDC1 (BioGRID) [PMID 34048709]; ZNF281 (IntAct/BioGRID) [PMID 26496610].